Set: Irritable bowel syndrome
Species: Homo sapiens
Database: Enrichr library Jensen DISEASES
Set type: genes associated with a disease
Resource: http://diseases.jensenlab.org/

Genes (50):
ALDOB, ATP12A, ATP4A, CCK, CCKAR, CCL28, CD79A, CHGA, CRH, CRHR1, CRHR2, FGF19, FOS, GNB3, GUCY2C, HSA-MIR-510-5P, HTR2B, HTR3B, HTR3D, HTR3E, HTR4, HTR7, IL10, IL1B, ITM2B,
KLB, LCT, MLN, NHERF4, NPS, NUP62, OCLN, P2RX3, PARM1, PYY, SHPK, SLC6A4, SST, TAC1, TACR1, TACR2, TGM2, TJP1, TNF, TNFSF15, TOR1A, TPH1, TRPA1, TRPV1, VIP
